Eczema
Homo sapiens, Rat Genome Database disease ontology annotations

A pruritic papulovesicular dermatitis occurring as a reaction to many endogenous and exogenous agents (Dorland, 27th ed).

Identifier: DOID:9007356
Synonyms: Eczemas; Eczematous Dermatitides; Eczematous Dermatitis
Parent terms: is a contact dermatitis
Evidence codes: EXP inferred from experiment; IAGP association of genotype and phenotype; IDA direct assay; ISO sequence orthology

Genes annotated directly (18):
- STAT4 (signal transducer and activator of transcription 4): IAGP PMID:22192168
- IL13 (interleukin 13): IAGP PMID:23815671
- SCN2A (sodium voltage-gated channel alpha subunit 2): IAGP from ClinVar; IAGP from ClinVar PMID:23020937; IAGP from ClinVar PMID:25741868
- CHD8 (chromodomain helicase DNA binding protein 8): IAGP from ClinVar PMID:22495309
- SPINK5 (serine peptidase inhibitor Kazal type 5): IAGP PMID:20085599
- COASY (Coenzyme A synthase): IAGP from ClinVar PMID:25741868
- STXBP1 (syntaxin binding protein 1): IAGP from ClinVar PMID:24781210
- CD80 (CD80 molecule): IAGP PMID:22192168
- PLAU (plasminogen activator, urokinase): IDA PMID:19416247
- DOCK8 (dedicator of cytokinesis 8): IAGP PMID:22534316
- IL4R (interleukin 4 receptor): ISO from CTD PMID:19759553 | susceptibility, IAGP PMID:20002627
- IFNGR1 (interferon gamma receptor 1): ISO PMID:21458658 | resistance, IAGP PMID:21458658
- IL18 (interleukin 18): IAGP PMID:15806006
- HAVCR2 (hepatitis A virus cellular receptor 2): IAGP PMID:16159638
- CD14 (CD14 molecule): EXP from CTD PMID:19759553
- FLG (filaggrin): EXP from CTD PMID:17417636
- PCDH1 (protocadherin 1): IAGP PMID:21929597
- PPP2R5D (protein phosphatase 2 regulatory subunit B'delta): IAGP from ClinVar PMID:25741868

Genes annotated directly: IAGP from ClinVar (7):
CACNA1D, CSNK2A1, KCND3, PHIP, SETBP1, SPTBN4, SRRM2

Shown not to apply (1):
- IL13 : no association, IAGP PMID:18410415
